Compound: Bepotastine
Species: Homo sapiens
Database: DSigDB
Evidence: text mining of abstracts

Genes named with it (1):
- DHX8 (DEAH-box helicase 8): PMID 22286689, 24105252, 20687621, 20886023, 20412793, 20735291
